1-Phenylisatin
Homo sapiens, DSigDB

Evidence: PubChem bioassay activity

Targets (5):
- ALDH1A1 (aldehyde dehydrogenase 1 family member A1): Potency 6.3096 uM
- KCNJ1 (potassium inwardly rectifying channel subfamily J member 1)
- MRGPRX1 (MAS related GPR family member X1)
- OPRD1 (opioid receptor delta 1)
- OPRM1 (opioid receptor mu 1)
